# respiratory chain complex III

Organism: Schizosaccharomyces pombe
Source: Gene Ontology annotations
Aspect: cellular component
Evidence codes: IBA biological aspect of ancestor; IEA electronic annotation; IGI genetic interaction; ISO sequence orthology; NAS non-traceable author statement

A protein complex that transfers electrons from ubiquinol to cytochrome c and translocates two protons across a membrane. The complex contains a core structure of three catalytic subunits: cytochrome b, the Rieske iron sulfur protein (ISP), and cytochrome c1, which are arranged in an integral membrane-bound dimeric complex; additional subunits are present, and vary among different species.

Genes annotated directly (9):
- cob1 (cytochrome b, Cob1 (predicted)): part of, NAS PMID:37939086; IEA; IBA
- cyt1 (cytochrome c1 Cyt1): part of, NAS PMID:37939086
- qcr10 (ubiquinol-cytochrome-c reductase complex subunit Qcr10): part of, NAS PMID:37939086; ISO; IBA
- qcr2 (ubiquinol-cytochrome-c reductase complex core protein Qcr2): part of, NAS PMID:37939086; IBA
- qcr6 (ubiquinol-cytochrome-c reductase complex subunit 8): part of, NAS PMID:37939086; IBA
- qcr7 (ubiquinol-cytochrome-c reductase complex subunit 6): part of, NAS PMID:37939086; IEA; IBA
- qcr8 (ubiquinol--cytochrome-c reductase subunit Qcr8): part of, NAS PMID:37939086; IEA; IBA
- qcr9 (ubiquinol--cytochrome-c reductase subunit 9): part of, NAS PMID:37939086; IEA; IBA
- rip1 (ubiquinol--cytochrome-c reductase catalytic subunit Rip1): part of, NAS PMID:37939086; IGI with UniProtKB:P08067 PMID:8663290; IBA

Identifier: GO:0045275
Synonyms: complex III; cytochrome bc(1) complex; cytochrome bc1 complex; ubiquinol-cytochrome c oxidoreductase complex; ubiquinol-cytochrome-c reductase complex
Parent terms: is a cytochrome complex; is a respiratory chain complex; is a transmembrane transporter complex; is a oxidoreductase complex
